# LMO3 (LIM domain only 3)

Organism: Homo sapiens
Source: ChIP-Atlas target genes
Method: ChIP-seq peaks within 1 kb of the transcription start site, averaged over public experiments; at most 1,000 genes are listed

Genes ranked by mean peak score (1000):
CENPC STXBP5 NIBAN3 LST1 LUZP1 ARHGAP25 LAPTM5 TYROBP DENND4B STOM MRPL34 CALR ANPEP SIPA1 SDE2 ARHGAP4 KAZALD1 ARSG RPS6KA1 CBFA2T3 TPM3 ZNF787 ICAM3 GPT2 TMIGD2
C1RL MPO RFESD TSPAN32 C3orf86P C11orf21 PSTPIP1 RNF149 KLHL6 NFKBID HCST JUP SHANK3 P2RX1 SVIP IGFBP7 GCSAML WT1 PPP1R16B SPI1 APBB1IP CYB561 ITGA4 FKBP1A HHEX
LYL1 MPG COXFA4 MFAP4 IL17RE DNAJC1 CD244 SLC26A11 SGSH STAT1 MYL12A MGAT1 ECT2 ARID5A RASSF1 TREML2 OSM INSC CPA3 ZMAT3 CSRNP1 TMC8 ACOT11 FGFR1 ATAD1
DHTKD1 LAX1 YTHDC1 STYK1 RNF168 SPN ULK4 ANKRD13D CYP2U1 TRABD CDYL RAC2 PRKAA1 STRADA MYO1G PPM1A OR1E2 H6PD SERPINI1 PDCD10 DENND2D PLEK MALT1 SEC14L1 RAP1GAP2
THAP1 MARCHF2 BPI ODAD1 SLC39A3 PLAUR USP15 LNPEP TPT1 RASGRP4 PI16 ERLIN2 UNC13D PRKD2 ELMO1 ARHGEF18 CCPG1 PIERCE2 LY6E SPATC1 NMB AOAH RASAL3 TRMT6 MCM8
MRTFA IQGAP2 CAP1 MAP1LC3B2 TM7SF3 RASGRP2 LFNG CHIC2 PSD4 PIGV TRAF3IP3 MSL2 ATP2A3 MTMR1 ROCK1 C20orf203 ITGA2B MS4A3 ADGRE2 COPS7A TBKBP1 ARHGAP30 MIER1 THUMPD3 LRFN4
SPAG4 RIMS2 PIKFYVE P2RX7 LUC7L2 FMC1-LUC7L2 FMC1 RNF166 DUSP2 MYH9 KCNQ5 ITGAM MAP3K8 FBXW2 LAIR1 AIF1 CPXM1 SDCCAG8 RASSF5 CEP170 BEND6 PRSS57 BIN2 RASSF2 DNASE1L1
VAV1 MED14 PYROXD1 GPR68 SPNS3 MEF2C ZDHHC4 BCDIN3D NCF4 ARHGAP22 ORAI3 RNF125 MTRNR2L8 SIGLEC6 MBNL1 DBNDD1 TRPM2 SLC45A4 NHLRC2 NBEAL2 DCLRE1A MPPE1 RASGRP3 PGM2 TM6SF1
WDR5B ATP2B4 HMGA1 DMAP1 PRKCH UMODL1 SEPTIN9 MRPL38 EXOC6 PROX2 KRI1 DACH1 CFLAR INPP5F CTTN PRDM1 GGT7 APPL2 CD33 NOS3 OCSTAMP MXD3 REPS1 ETV6 BANK1
GFI1 ADA2 IRF5 TPRKB F2RL3 TGFBR2 MTMR9 NOTCH2NLA FIGNL2 ID3 MDM4 OR6J1 SYNRG RPL39L RGL4 LPXN RGL2 ADORA2A FUT7 PLEC CYP51A1 KCNAB2 DOK3 SIRT7 MGAT4B
NOTCH2 HELZ2 FGR SH3TC1 WDFY4 LGALS12 SERPINB8 CTDP1 CCDC88A EXOSC4 ZZZ3 GPR150 THOC1 SNAP29 SCFD2 PI4KA DR1 FHOD1 MC1R LATS1 UNKL SULT1C2 RRM2B LIMD2 GALNT3
RCC2 SPP1 LGALS2 CXCR3 SNX3 PIK3CA C11orf24 RIMBP3 FLRT2 PEAK3 NOTCH2NLC IL16 SEH1L ITM2A MYL12B TBC1D10C ADCY7 SH3BP2 MAFG PRKAG1 TRPM6 PDE4D PELI1 CTSG CFDP1
PLCXD2 P2RY11 ARAP1 GAPT SFR1 SDHAF2 GAPDH CPSF7 SLCO4C1 CLTC ZGPAT ARFRP1 PRXL2B PIK3R1 PSEN1 NOTCH2NLB FOXP1 PGD MAP2K3 ST8SIA1 SELENOH DENND1B SLC35E2A NBN KCNIP1
HEMK1 GTF2A2 EHD3 CSK CAPN14 ACSL1 PAN3 HCK ZCCHC3 BAZ2A SRBD1 MTRNR2L2 GMFG PIGW MYO19 TPD52L2 DNAH7 ZNF143 FERMT3 TMEM255B HYLS1 RTKN UBA6 NLRP3 SLC39A13
CSF3R SNRPD1 PLAC8 CD1A CAMP ALG1L2 HEMGN PRDM7 PARVG OXR1 NADK2 NFX1 YPEL1 AVIL TMEM64 TATDN1 NDUFB9 FNTA PLEKHG4 ESCO1 RNF44 SMG6 AGTRAP TMEM182 SYNJ1
OSBPL8 SLC67A2 SLC22A4 ZBED4 UBXN2B RNF216 CASP8 TES GRPEL2 GLS USB1 UBE2L3 RIMBP3C RIMBP3B GBE1 FOXN2 FMNL1 PLRG1 SENP1 PFKM LMO2 RETN PRMT3 MTX2 IL6R
FAM120B NDFIP2 ABLIM1 TNFRSF10A RGS19 OPRL1 NINJ2 FCHSD2 PTGS2 NIBAN2 KLHL23 DOCK11 TGIF1 GP6 FUNDC2 SMARCD2 RNF220 RAP2C MRPS23 CCM2 ASNS ADGRG5 BHLHE40 PAK1 ATP8B2
TMBIM4 SIRPB2 SMIM14 SLC16A6 S1PR4 TACC1 SKIL MDC1 MCMBP REST LIMK1 BICC1 ZNF367 LYG2 SIGLECL1 ESYT1 TOPBP1 TF EIF2AK4 ARHGAP27 YPEL5 SLC16A5 USP32 NARF MTF2
CAMK1D RMDN1 DCAF10 AGAP2 MSRB3 GNAI3 PIK3CB ARHGAP24 CCDC88B FHIP2A MISP3 TAF3 MAST4 IKBIP CCDC83 APAF1 PIP4P2 NFE2L2 MSANTD1 MTCH2 NEDD9 C1orf74 USP50 SPIN4 RAB37
FLVCR2 SHF PTK2 H3C12 USP3 RNASE2 CORO6 TIPARP OTULIN MATR3 GJC3 FNDC3A GGNBP2 TRIM14 PJA2 LOC388282 CACNA2D4 ANXA11 DRC7 ZNF396 TNNI2 PEX2 CORO1A PDE8A MLC1
KRTAP5-9 HCFC1 ARMC5 TLR9 SRSF10 RGS14 RD3 MYO1F AMPD2 XRRA1 SPCS2 SNX10 GRAMD1A TRIB1 NEK6 GBGT1 UHRF2 TNRC18 SLC35E2B PPIL3 NIF3L1 CSNK1G2 TMBIM1 ODF2 NAB2
CEACAM21 AMACR UBIAD1 HIF1AN SDHAF3 POLI P2RY8 NAT8 LDLRAD4 OXER1 MX2 IL1R1 VAMP8 TRAPPC12 SPDYC SLA2 MED23 RSU1 DBI C2orf76 VTA1 NMBR ARHGEF12 ACAP1 SHOC2
RGS9BP PRKCB NFE2L1 HECTD2 DPEP2 CRKL BBIP1 ANKRD27 ZNF217 UGP2 UBR7 TAGLN2 METTL23 JMJD6 GON7 ZNF32 RELT MDP1 HNRNPA3 UBFD1 RALY HNRNPF GPAT3 EARS2 TNFRSF4
SIKE1 C21orf91 TGFB1 REPIN1 PRDM10 PIK3CG PIDD1 MKNK2 CLDN12 TFAM MAP1LC3B GIMAP8 FBXO31 ZNF408 TOP2B TMEM185A RAB33B PTDSS1 NCOA3 NADSYN1 MMRN1 MLLT11 HENMT1 FRG1 CDC42SE1
ARHGAP1 KIAA1958 MATCAP2 HSDL2-AS1 BCL2L13 ANLN RAB44 ARL4A SLFN13 NCAPD2 MRPL51 BNIP3L GSE1 GBA1 TRAPPC5 DCANP1 SP2 MICAL1 MAN2C1 LSP1 C18orf32 USP39 SYCP2 FAM227B FAM217B
DTWD1 CYRIB C2orf68 B3GNT8 ZNF627 RYK PDAP1 KDM1B DPY19L3 CTNNB1 BUD31 APOLD1 RXRA FRA10AC1 SLC10A4 MVB12A DEF6 CDK5RAP3 SRSF5 METTL21A CNR2 CEP63 ANAPC13 TOR1AIP1 RINL
PXYLP1 PTPRCAP MANSC1 ZNF652 S100A2 PALB2 DPY19L4 DCTN5 CALM2 BRPF1 VPS45 TGIF2 STAMBPL1 RBSN KLLN DGKG YBEY MCM3AP LZTS3 ICAM1 CCDC6 ZNF397 ZNF384 MRPL53 ATP7A
ADAM17 TIMP1 RCOR1 MYLIP KRR1 IRAK3 DSTYK CTSC UBOX5 UBE2D3 SEPHS1 QSER1 IMP3 HLCS GIT2 FASTKD5 DCP1B ZCWPW2 PAFAH2 AZI2 VPS16 SPATC1L PCED1A OCIAD2 FBXO38
DMTF1 C19orf38 TEAD3 DNAJA2 AKR1A1 GTSF1 TMX1 NFKBIA H3C15 H3C14 GNG2 DBN1 USP33 TSG101 SEC62 LGALS1 IDH2 SNAPC3 SEPTIN7 NF2 MTHFD2L KANK3 GABPB1 EIF4B NSFL1C
ATF1 TOB1 TAF13 RAB27B MED10 KAT6B GOLPH3 IFT70B SF3A3 POLE3 HVCN1 GSK3B GPX1 ERG DHRS4 CCL4L2 C9orf43 ABCB1 TBX15 SELPLG RALB MPC1 CHCHD1 AGTPBP1 PDE8B
NCF2 ZNF24 RETREG1 SUPT16H SNU13 SLC35B3 IRF2 SYK RPS29 PIK3C2B PCK2 NRL LRR1 INPP1 FAHD2B DUSP6 DNAJC9 TMEM123 PRR5 CACUL1 TMEM229B STEAP3 STAU2 SRD5A3 MAPK1IP1L
ITGB1 ANK2 ZNF44 TRIM25 RAB7A LDHA GOLIM4 CCL28 ANXA2R ADPRS VPREB1 TTC6 STK4 ST3GAL6 SNUPN SIGLEC1 RGS18 MTRNR2L9 FOXA1 ACVR1C ZFYVE9 TRAF6 SLC44A1 RGPD2 RGPD1
RAG1 PPM1D MARCHF6 LSM5 GAMT EVL EMB AVL9 TMEM131L SYPL1 SOAT2 SLC67A1 SLC15A3 LRRC8C HOXD8 TTK SETX RNF139 RAB3GAP1 NCKAP5L HECTD1 CYP26A1 RMDN2 PPP1R12A CD300C
ADAMTS3 TMEM243 RAP2B PPP1R35 ZEB1 XPC TRIM13 PDE1A OARD1 NUCB2 NFYA NEK3 MEMO1 MECR LSM3 HNRNPL FAM76B CEP57 CCL4 USP4 TMEM230 SMIM15 PPP1R9B PHF19 PEX3
P2RY14 KBTBD7 ADAT2 ZSCAN23 ZNF622 TPR ODR4 MED30 CCR7 BOD1L1 TRIB3 TPK1 TBC1D19 PARP8 ANKRD29 AMPD3 SPTB HIGD2B BBS4 ARHGEF2 WASL RNF19A RBPJ CCZ1 ZSCAN26
SPATA4 RUFY3 PPP1R11 HERC5 H4C13 GHRL DYNC2H1 ANKLE2 RFX8 RBBP8 NDUFV2 RMC1 NT5C2 FANK1 CARD9 ALDH9A1 ZNF451 ZNF385A USP46 SNRPB SFMBT1 SCD MRPS11 MRPL46 G3BP2
ERLEC1 CEP135 ASB3 INTS4 GSTO1 FGF16 TRAF1 STX18 STARD3 PSMD14 DCLRE1C CYBA CTDSPL CHST11 ZBTB25 ZBTB1 TLNRD1 NUDCD3 CLIC4 APBA2 ZNF22 UTP23 TWF2 DYNLT2 NPC1
IFNGR1 HEYL ERMARD CEP192 AP1AR SLC25A28 OGG1 MTG1 FBXO4 PARL DYNLT4 SPAG8 SERP1 RASA1 EIF4A2 EIF2A BTBD19 TIPE2 RRBP1 PTPN7 CLP1 CDKL1 TCF12 RCOR3 PAQR3
NUF2 MINPP1 LTB4R CAPRIN2 ACTR6 ZFP69B TFRC TCHP STT3B RPL10A HERC4 TMEM59 SPATA1 RFFL RCBTB2 PREP PCYT1A KIF5B GNG5 ZC3H6 TRA2B NKG7 MLEC IL17RD HSP90AA1
FZD6 TNFRSF14 TMEM45A L3HYPDH JKAMP ITPR2 EEF1AKMT2 TIFA H4C15 H4C14 EIF1B ZNF410 SIRT1 RPL22L1 RBM7 FBXO41 EXD2 C11orf71 ZNF518A SEC31A NUP107 SMIM33 RNF32 RAB4B MYCBP2
